Organism: Homo sapiens
Source: Harmonizome dataset GeneRIF Biological Term Annotations
Set type: biological term
Association: gene-biological term associations from literature-supported statements describing functions of genes
Measurement: association by literature curation

Genes (23):
ANG, C5AR1, CASR, CCND1, CD44, DCBLD2, FBN1, FBN2, MYBPC3, NES, NEWENTRY, PLA2G6, PTGS2, RAPGEF3, RAPGEF4, RB1, SERPINB5, SLC12A1, TFAP2A, TFAP2C, TGFBI, TRIM63, VIM

Gene set: thick
